Transcription factor: THAP5 (THAP domain containing 5)
Species: Homo sapiens
Database: ChEA3 tissue library, ovary
Content: genes co-expressed with the factor in samples of this tissue

Co-expressed genes (300):
IFT22, TRIM13, HOPX, HBP1, DENND2D, SMIM7, CAPZA2, ZNF506, TRNT1, MTO1, NAB1, AMN1, TBC1D32, FBXO15, GSTK1, PRXL2C, PIGP, ZNF665, TMEM50B, RP11-390M11.1, SLC52A3, SETD4, RP11-506B6.7, CTD-3035D6.1, TOR1AIP2,
GLRA3, PECR, RP11-176H8.1, TANK, ZNF286A, RPS8P3, RP4-575N6.2, RPS27AP2, AC004893.10, DPH3P2, EEF1A1P22, SYPL1, ZNF807P, CLPX, FKBP14, CTD-2521M24.4, RABGAP1L, ZNF558, ICA1L, DOCK11P1, PEX1, SLC25A16, OR52X1P, NANOGNBP3, CXADR,
ZNF3, TLR5, MYCT1, RP11-293A21.2, RPS20P24, MED18, SLC35G4, ZNF347, ADAM21P1, RPL13P4, RP5-827C21.1, CHEK1, CTD-2540L5.9, DHX9P1, GS1-44D20.1, SETP4, DUOX1, LRTOMT, GAB3, LRIG2, ATXN1, EEF1A1P15, METTL5, RP11-416N13.1, PABPC1L2B,
TUBG1P, FTH1P23, RBM11, RP11-274J7.3, AC008746.5, ZNF326, FEM1AP4, CTD-2014B16.2, ZNF124, SPDYE9, RO60, PAIP1P1, IFNGR2, KAT2A, RP11-388M20.7, ANKRD13C, PDE4DIPP4, ZNF267, CFAP74, NPIPA8, MTND2P12, MPPE1, NPAT, CYP7B1, TUBGCP5,
GFRA2, ZBTB35, PODNL1, SNX18P3, BCLAF3, GIN1, RPL23AP36, RBMXL1, STK17B, DTWD2, ZNF546, RP11-211N8.3, INIP, ARPC5, AL353898.1, PCNP, NPIPA5, AL023806.1, SDHAF4, ZNF626, TMEM33, SDHD, NME6, SEC14L5, DRAXIN,
CD300A, ZNF780A, GAPDHP46, TTC29, RP11-578F21.3, MPZL2, ZNF250, ACBD4, ZNF415P1, CYP20A1, P2RX3, GLUL, SUCLG2P2, NSL1, NDUFB4P11, DOK2, BROX, SLC14A2, CMSS1, XRRA1, RINT1, RBBP5, RBM7, MAST1, TREM2,
TRAPPC2, SLC35E3, LIN7C, KCNQ5, MRPL42, RP11-483G21.3, AC003002.6, PPP1CB, AC110926.4, RPS6P25, GTF3C2, ZNF554, DDX31, NDUFA5, FOXI3, NOL12, EEPD1, TM2D1, CHST5, HAVCR2, ZBTB3, NPM1P26, ZNF595, POU6F1, BKGD,
PGAM4, LMBRD1, YIPF4, UBL5, KYNU, MTERF1, GAPDHP40, EMC4, WASHC3, GTF2H5, STEEP1, PAEP, RPL7P41, ZNF333, KRT18P31, IMMP2L, ANAPC16, SERINC4, PAFAH1B2, THBS3, CORO2A, BPHL, ZNF577, TRAF3IP2, HNRNPA1P14,
TMEM59, PARD6B, ST6GALNAC5, SDF2, MTCO3P22, ZNF627, SLC25A40, FTH1P20, KBTBD3, C6orf118, MAGT1, TMEM139, FANCE, IFNAR1, SLC30A7, RPL3P7, ARMC10, HSP90AB3P, C12orf76, MR1, LAGE3P1, HINFP, DNAJB9, TPST1, CLCC1,
CD164, CRLF2, AF011889.5, HOGA1, RPL5P4, FDPSP7, MIER1, NMI, NUP42, ZBTB8A, RP11-814E24.1, SMIM26, ZNF561, SAR1B, MIOX, PEX13, TMEM128, KLHDC10, CCL5, MGAT4C, MRPL48, SPDYE10, BLOC1S5, TMEM170A, CNKSR3,
TMBIM4, KLK8, THNSL1, RABL2A, TM4SF20, RHBDD1, CACUL1, EEF1A1P29, KATNBL1, ZNF681, FAM204A, FGF13, ZNF701, ZBTB44, GS1-124K5.12, DNAJC22, TSTD1, TMEM213, DOK5, SPDYE11, TES, ZNF273, KHDRBS3, ZNF667, LRRC2,
GDF9, SH2D1B, SKIL, ZNF763, TMEM267, C2, RBM48, SELENOH, TMEM106B, WDPCP, ORC5, BET1, RALGAPA2, RP11-745O10.4, S100B, ZNF468, LSM8, ANKRD20A19P, THAP6, STMP1, SLAIN1, OMA1, SEC22A, CRYZL1, NDUFS1
